Organism: Homo sapiens
Source: ChEA3 tissue library, prostate
Content: genes co-expressed with the factor in samples of this tissue

Co-expressed genes (300):
WIPF1, COL8A1, CD34, EDNRA, SULF1, DAB2, LAMA4, PRELP, ZEB2, NRP2, MEIS1, ENTPD1, ESR1, CYBRD1, ECM2, RHOQ, CCDC80, PDGFRA, ITGA1, SPARCL1, FILIP1L, EMCN, TCF4, RFTN1, PCDH18,
PPP1R12B, IRAG1, RGL1, PBX1, CD84, RUNX1T1, C1QTNF7, KCNMB1, AMT, AHSA2P, SLC8A1, PLEKHH2, OLFML1, COL15A1, JAM2, CFH, TRAF5, COL14A1, ZEB1, COL3A1, PARVA, WFDC1, LHFPL6, FBXL7, SLIT2,
PDE5A, RGS5, GPRIN3, TTLL3, CSRP1, LMCD1, VSTM4, AEBP1, PID1, CEP68, PGR, SLCO2B1, NHSL2, NFASC, RBMS3, NTRK2, SORBS1, FZD7, ANKRD44, BOC, ADAM28, ANGPTL2, ITGA9, PODN, MS4A6A,
SVEP1, DDR2, HACD4, ITIH5, ANTXR1, CCN2, EBF1, DCN, VCAN, ACTA2, MS4A7, MSRB3, HNMT, PDGFRB, C1S, PTPRC, MPEG1, CPED1, RBPMS, NDNF, CLIP3, PALLD, TRANK1, DACT1, SYNE1,
SYNPO2, ITGA11, C3orf70, PLXND1, B3GALT2, LDLRAD4, GSTM2, PLXDC2, FCGR2C, HAAO, PLA2R1, TVP23A, ZNF662, ABCA10, RHOJ, ATP1B2, WNT2B, COL16A1, MRAS, MYLK, CD302, DPT, FIBIN, PAMR1, PTPN7,
ABCA8, GPRASP1, N4BP2L1, PLSCR4, FBLN5, EFEMP2, OGN, SFRP4, AOPEP, KDR, CD248, SLIT3, CXCL12, ITGA4, MS4A2, STARD9, PREX2, RP11-568K15.1, PRKCB, PLCL1, ITGA8, FGD5, PARD3B, PLPP3, POGZ,
HLA-DOA, TPM1, HMCN1, NEXN, ZNF660, ELMOD3, PCSK7, CD180, DAAM2, TIGIT, DMD, MMRN2, LDB3, TIMP3, NAGK, ICA1L, PIEZO2, SHROOM4, AKAP19, TMEM150C, CDC42EP3, MASP1, RASSF4, RORA, JAZF1,
SFRP2, ABCA6, COL4A3, RNF180, SLAMF6, COL6A3, LCP2, ARHGAP30, LPP, DIPK2B, COL4A4, SLC2A3, BNC2, SSC5D, MOXD1, FRMD4A, KCNN3, SORBS2, DIO2, SGIP1, SLC40A1, FMOD, SYT2, DRC8, SCUBE3,
TSHZ2, RCSD1, CCR5, ANGPTL1, GTF2IRD2B, MYOCD, FMNL3, CYS1, TNS1, ADCY2, ECHDC2, FBN1, CSF1R, MAPK10, RP11-33B1.1, PRDM6, MXRA5, QTMAN, UACA, GIMAP1, MPPED2, SLAMF7, MGP, TAGLN, PLXDC1,
ARHGAP15, NPHP3, A2M, RP11-9J18.1, FAT4, TMEM130, ZFP36L2, KANSL3, RFTN2, ACAP1, LY9, ACCS, RBM5, RASGRF2, NFIA, OLFML2B, TRIM38, CRMP1, PARP8, FAM163A, MACF1, MAN1C1, MDM4, PDE7B, CMAHP,
RBM6, GPM6B, TMEM106A, GSN, MYO1F, XAF1, BAZ2B, LUM, ADAMTS2, ALPK1, COL21A1, CNTN1, CPQ, PHLDB1, LIMS2, FRZB, CFLAR, INPP4A, SELP, ALDH1A2, DENND2B, ENPP6, SFRP1, GREM1, MATN2,
IL16, PYGM, CRY2, CMKLR1, ABI2, FAM78B, PCDH10, FCGR3A, TACC1, RUFY3, GTF2IRD2, DLC1, NLRP1, ANK2, ADCY5, SVIL, CARD8, TPCN2, SERPING1, ZBTB20, PNISR, FCGR2B, MYH11, SCRG1, CRISPLD2

Transcription factor: PRRX1 (paired related homeobox 1)
